Organism: Homo sapiens
Source: GenCC gene-disease validity submissions

Genes (1):
- CTNNA2 (catenin alpha 2): moderate (autosomal recessive, Ambry Genetics); strong (autosomal recessive, Labcorp Genetics (formerly Invitae)) PMID:24986827 PMID:26700408; strong (autosomal recessive, G2P) PMID:30013181

Disease: cortical dysplasia, complex, with other brain malformations 9
Identifier: MONDO:0032578
